Set: endocardial cushion
Species: Danio rerio
Database: FishEnrichr library Phenotype GeneRIF
Set type: genes linked to the term through PubMed papers that mention both

Genes (10):
- 192346
- actc2 (actin, alpha, cardiac muscle 2)
- bmp4 (bone morphogenetic protein 4)
- cemip2 (cell migration inducing hyaluronidase 2)
- crip2 (cysteine rich protein 2)
- fbn3 (fibrillin 3)
- has2 (hyaluronan synthase 2)
- npnta (nephronectin a)
- nr2f1a (nuclear receptor subfamily 2, group F, member 1a)
- tmsb4x (thymosin beta 4 X-linked)
